# GOBP_POSITIVE_REGULATION_OF_PROTEIN_TARGETING_TO_MEMBRANE

Organism: Homo sapiens
Source: MSigDB 2026.2.Hs, GO biological process

positive regulation of protein targeting to membrane

Members (23):
AKT2, ANK3, C2CD5, CEMIP, CHP1, CIB1, ERBB2, FYN, HPCA, HRAS, ITGAM, ITGB1BP1, ITGB2, KCNB1, MIEF1, MIEF2, MTCL1, PAK1, PDZK1, PRNP, STOM, TCAF1, TCAF2

Exact source: GO:0090314
